Gene list: H3K4me3 brain mm9
Species: Mus musculus
Database: Enrichr library ENCODE Histone Modifications 2015
Set type: genes marked by a histone modification in a cell type, from ChIP-seq
Resource: http://genome.ucsc.edu/ENCODE/downloads.html

Genes (2000):
1110015O18Rik 1110038F14Rik 1700001L05Rik 1700003M07Rik 1700028I16Rik 1700065D16Rik 1700101I11Rik 1700120C14Rik 1810010H24Rik 1810021B22Rik 1810044D09Rik 1810062O18Rik 2310001H17Rik 2310001K24Rik 2310057M21Rik 2610035D17Rik 2610318N02Rik 2810021J22Rik 2900005J15Rik 2900060B14Rik 2900097C17RIK 3110001I22RIK 4732416N19Rik 4732491K20Rik 4921536K21Rik
4930404I05Rik 4930429B21Rik 4930444P10Rik 4930455D15Rik 4930520O04Rik 4930523C07Rik 4930555B11Rik 4931440J10Rik 4933404O12Rik 4933405D12Rik 4933408J17Rik 4933427E11Rik 5330434G04Rik 5730409E04Rik 5730522E02Rik 6430571L13Rik 8030423F21Rik 9230116N13Rik 9330175M20Rik 9530036O11Rik 9530080O11Rik A230070E04Rik A2m A330048O09Rik A330076H08Rik
A430035B10Rik A630001G21Rik A830018L16Rik A930001C03Rik A930015D03Rik A930018P22Rik A930024E05Rik AA388235 AA414768 Aar2 Aass Aatf Abca1 Abca4 Abcb10 Abcb1b Abcb6 Abcb9 Abcc9 Abhd15 Abhd6 Abraxas1 Acaa1b Acadm Accs
Aco1 Acot1 Acot2 Acot4 Acox1 Acox3 Acss1 Acss3 Actr1b Actr3b Acyp2 Adam12 Adam32 Adamts15 Adamts17 Adamts4 Adamts5 Adamtsl4 Adap2 Adcy4 Adgb Adgrg2 Adgrl4 Adh5 Adhfe1
Adi1 Adora2b Adra1b Adrb2 AF529169 Afap1l1 Agfg2 Ago1 Agpat2 Ahr AI317395 AI464131 Aif1l Aifm1 Aifm3 Aimp1 Ajuba AK129341 Akap6 Akap8 Aldh16a1 Aldh1a3 Aldh1l1 Aldh3a2 Aldh6a1
Alg14 Alkal2 Alkbh2 Alkbh5 Alox12 Alox12b Alox15 Alpk1 Mak Amt Ankef1 Ankhd1 Ankmy1 Ankrd39 Ankrd45 Ankrd54 Ankrd6 Ano2 Ano3 Antkmt Antxr2 Ap1m1 Ap1m2 Ap1s3 Ap3b2
Ap4e1 Ap5s1 Apba2 Apbb1ip Apbb3 Apc Apela Aph1c Apmap Aptx Aqp3 Areg Arf2 Arfgef3 Por Arg2 Arhgap11a Arhgap18 Arhgap28 Arhgap29 Arhgap33 Arhgap35 Arhgap42 Arhgef39 Arl6ip4
Armc1 Armc3 Armc6 Arpc5l Arpin Arsg Art5 Artn Arx Ascc2 Ascl4 Asns Aste1 Atad1 Atf7 Atf7ip Atg101 Atg4c Atic Atox1 Atp11c Atp12a Atp13a1 Atp5mj Atp6v1a
Atp6v1h Atp7a Atp8a2 Atp8b5 Atxn10 AU040320 AW209491 B130024G19Rik B230208H11Rik B3gnt7 B4galnt3 B4galt2 B4galt7 Bag2 Barx2 Bbs12 Bbs4 Bbs5 BC029722 BC031181 BC051628 BC052040 BC053749 BC089491 Bco2
Bdp1 Bid Bkgd Blvra Bmp8b Bmyc Bola2 Bpgm Brd4 Brd9 Brinp2 Bsdc1 Bspry Btd Btn2a2 Bub3 Bvht C030037D09Rik C130026L21Rik C1d C1ql3 C1qtnf2 C330013E15Rik C87436 Ca11
Ca12 Ca13 Ca4 Ca5b Cabcoco1 Cage1 Calb1 Calcrl Calhm5 Camk1 Camk2n2 Camta2 Cand2 Capn5 Capns1 Caprin2 Card19 Carinh Casp3 Casp8ap2 Castor1 Cav2 Cbr1 Cbr3 Cc2d1a
Ccdc110 Ccdc112 Ccdc117 Ccdc126 Ccdc13 Ccdc160 Ccdc68 Ccdc80 Ccdc86 Cchcr1 Ccnd3 Ccnh Ccno Ccnt1 Ccp110 Ccs Cd164 Cd1d1 Cd1d2 Cd46 Cd55 Cda Cdc16 Cdc37 Cdc42ep2
Cdca5 Cdh1 Cdh6 Cdk6 Cdr1os Cdyl2 Cebpzos Celf2 Cenatac Cenpk Cenpu Cenpw Cep41 Cers2 Cetn3 Cfap144 Cfap210 Cfap263 Cfap299 Cfap36 Cfap43 Cfap44 Cfap65 Cfap77 Cftr
Cgref1 Cgrrf1 Ch25h Chac1 Chad Chchd3 Chd1l Chd6 Chdh Chmp4c Chrdl1 Chrm2 Chrna7 Chrnb4 Chst3 Churc1 Ciart Cib2 Cimip2c Cimip5 Cipc Cisd3 Clasrp Clcn6 Cldn1
Cldn34c1 Clec2d Clgn Clic5 Clip1 Clip3 Clmb Clybl Cmklr2 Cnn2 Cnnm2 Cnst Cntn5 Cntn6 Cntnap3 Col11a1 Col12a1 Col16a1 Col1a2 Col25a1 Col27a1 Col4a3 Col4a4 Colec12 Commd2
Comtd1 Copg2 Coq3 Coro1a Cox7a1 Coxfa4l3 Cpeb3 Cped1 Cpne5 Cpox Crabp1 Crabp2 Crat Crcp Creb3l4 Creb5 Crebl2 Crip1 Crlf1 Crot Cryl1 Cs Csnk2a2 Cspg4 Cstad
Cstf2 Ctsd Ctxn3 Cuta Cwc22 Cwf19l2 Cxcl1 Cyb5a Cyb5b Cyb5d2 Cyb5r1 Cyb5r2 Cyb5r3 Cyp20a1 Cyp27a1 Cyp2s1 Cyp46a1 Cyp4f13 Cyp4f16 Cyp4f39 Cyp4x1 Cyrib D130017N08Rik D130043K22Rik D17H6S53E
D230030E09Rik D330050G23Rik D430019H16Rik D630003M21Rik D630023F18Rik D630041G03Rik Daw1 Dcdc2a Dcps Dcxr Ddb1 Ddit3 Ddit4 Ddx46 Ddx49 Ddx54 Ddx60 Cr2 Degs1 Dennd2d Dennd4a Depdc7 Deptor Dera Dexi
Dgat1 Dgat2 Dgka Dhfr Dhodh Dhtkd1 Hrh2 Dhx30 Dhx38 Diaph3 Dixdc1 Dlat Dll1 Dlx3 Dmac2 Dmap1 Dmrt2 Dnaaf3 Dnah1 Dnaja2 Dnajc11 Dnajc15 Dnajc16 Dnajc2 Dnajc6
Dnm1 Dnttip2 Dock1 Dock10 Dock11 Dok7 Dolpp1 Dpagt1 Dph2 Dph6 Dpm1 Dpp7 Dpp8 Dpyd Drc2 Drd1 Drd5 Dsc3 Dsn1 Dtx3l Duoxa2 Dusp26 Dusp9 Dvl2 Dydc1
Dym Dync2li1 Dysf E130006D01Rik E130112N10Rik E2f6 E2f8 E330013P04Rik Eaf2 Ebag9 Ech1 Eci3 Eda2r Edc4 Edem3 Eed Eef1a2 Efcab12 Efcab6 Efcab7 Efemp1 Efhb Efhc2 Efhd1 Efna1
Efna4 Efs Egflam Ehhadh Eid2 Eif2b1 Eif3c Eif4e3 Eif5a Elapor2 Elf1 Ell3 Eln Elp6 Emc9 Emilin1 Eml3 Endod1 Eno4 Enpp5 Entrep3 Epb41l4a Epg5 Epha1 Epha6
Ephb3 Ephx3 Eprs1 Epo Ercc3 Ercc5 Ereg Ergic2 Eri3 Ern1 Espl1 Espn Esr2 Etfb Ethe1 Etnk2 Etv5 Eva1c Evc Exoc2 Exoc4 Exosc2 Exph5 Extl1 F11r
F3 F8a Faap24 Fads6 Fam163a Fam168a Fam174c Fam181a Fam3a Fam3c Fam89a Fars2 Fasn Fbln7 Fbxl15 Fbxl17 Fbxl21 Fbxl3 Fbxo25 Fbxw9 Fchsd1 Fes Fgf22 Fgfr4 Fhit
Fibin Firre Fkbpl Flad1 Flcn Flot1 Flt1 Flt3l Flvcr2 Flywch2 Fmnl1 Fmo5 Fn1 Fndc3c1 Fndc4 Fndc5 Fntb Fosl1 Foxo4 Foxred1 Foxred2 Fra10ac1 Frem2 Frmd8 Frmpd1
Frs2 Fry Fsd1 Fstl5 FUT10 Fut8 Fut9 Fv1 Fzr1 G6pdx Gab2 Gabre Gabrg3 Galnt17 Galnt18 Galnt3 Galnt6 Ganc Gata3un Gata5 Gbf1 Gbx2 Gca Gch1 Gdap2
Rgs16 Gdf7 Gem Gemin7 Gfus Ggct Ggcx Ggnbp1 Gins1 Gins3 Gipc2 Gipc3 Gk5 Glb1 Glb1l2 Gldn Glipr2 Glp1r Glt1d1 Glt8d2 Gltp Gm10046 Gm11627 Gm12522 Gm13031
Gm14379 Gm16894 Gm19466 Gm20257 Gm20754 Gm4890 Gm5134 Gm5148 Gm6034 Gm6787 Gm6938 Gm6981 Gm973 Gmds Gnal Gnaz Gng11 Gng8 Gnptab Gnptg Golm1 Gorab Gpc2 Gphr Gpr101
Gpr153 Gpr155 Gpr156 Gpr37 Gpr68 Gpr83 Gprasp3 Gprc5a Gpt2 Gpx7 Gpx8 Grb14 Grem1 Grina Grm1 Gsap Gsc Gsdmd Gsn Gsta4 Gstcd Gstm4 Gstm5 Gstm7 Gsto2
Gstp1 Gstt1 Gstz1 Gtf2a1 Gtf2f1 Gtf2f2 Gtf2h4 Gucy1a2 Gusb Gxylt2 H2-Ab1 H2-D1 H2-K1 H2-L H2-Q4 H2ac22 H2ac6 H2bc13 H2bc15 H2bc7 H2bc8 H2bc9 H3c13 H3c2 H3c8
H4c14 Hadh Hapln3 Haus2 Hcfc1r1 Hcn3 Hcn4 Hcrtr2 Hdac11 Hdac8 Hdgfl2 Hdhd3 Heatr3 Hebp2 Hemk1 Henmt1 Herpud1 Hfm1 Hhip Hic1 Hint3 Hip1 Hmcn1 Hmg20a Hoxd1
Hoxd13 Hps5 Hps6 Hs1bp3 Hs3st1 Hs3st6 Hsbp1 Hspa12b Hspa1a Hspb1 Hspbap1 Hspg2 Htatip2 Htr1b Htr1f Htr4 Htr5a Htr5b Htra1 Hykk Ice2 Icosl Idh1 Idh3a Idh3g
Ifih1 Ifitm10 Ifitm3 Ifitm7 Ift25 Ift56 Ift70a1 Imp3 Igfbp3 Igsf10 Igsf9 Il10ra Il12rb2 Il17rb Il20ra Il6ra Ildr1 Inava Inka1 Ino80b Ino80dos Inpp5b Inpp5f Insc Insl6
Insrr Insyn1 Insyn2b Ipo7 Iqcj Iqgap3 Iqschfp Iqsec1 Irak1bp1 Irak3 Irak4 Irf4 Irf6 Irf8 Irx4 Irx6 Isl2 Islr2 Ism1 Isoc2a Isyna1 Itfg2 Itga1 Itga7 Itga8
Itga9 Itgb4 Itgb5 Itpa Itpk1 Itpr3 Itpripl1 Jade2 Jakmip3 Jcad Jdp2 Jmjd1c Kank3 Kank4 Kansl2 Kash5 Kat5 Kbtbd12 Kbtbd4 Kbtbd6 Kbtbd7 Kcnd3os Kcng3 Kcnh5 Kcnip2
Kcnip4 Kcnj11 Kcnj6 Kcnj8 Kcnj9 Kcnk15 Kcnq5 Kcns1 Kdm6a Khdrbs2 Khnyn Kif11 Kif13b Mpp1 Kif22 Kif24 Kif6 Kiss1r Sco1 Klf14 Klf15 Klf2 Klhl35 Klhl36 Klhl4
Kmt5b Krcc1 Kremen2 Krt19 Krt222 Krt83 Krtap17-1 Ksr2 Ky Kyat3 L3mbtl4 Lacc1 Lactb2 Lama3 Lama4 Lamc3 Large2 Larp4b Larp6 Ldaf1 Ldhd Ldoc1 Lemd2 Leng8 Letm1
Letm2 Lgalsl Lgr5 Lgr6 Limk2 Lin28b Lipa Lipg Liph Tbx1 Llgl2 Lmbrd2 Lmtk2 Lmtk3 Lpar1 Lpar3 Lpcat2 Lrat Lratd1 Lrfn3 Lrig1 Lrrc14 Lrrc15 Lrrc27 Lrrc34
Lrrc45 Lrrc51 Lrrc57 Lrrd1 Lrrfip1 Lrriq1 Lrrtm1 Lrrtm2 Lsamp Lss LTO1 Ltv1 Ly75 Lynx1 Lyrm2 Lyrm4 Lysmd3 Macrod1 Mad2l1 Maff Magi2 Magoh Man2c1 Manea Maob
Map2k3os Map3k15 Map4k2 Mapk1ip1l Marchf8 Marveld2 Marveld3 Masp1 Matcap2 Matk Matn3 Mbd1 Mblac1 Mbnl3 Mc5r Mcam Mcf2 Mcm3 Mcm6 Mcmbp Mcoln3 Mcrip2 Mctp2 Mdh2 Me3
Med17 Med25 Med27 Med4 Med6 Megf10 Megf8 Mei4 Met Metap1 Metrn Mettl13 Mettl15 Mettl18 Mfap1a Mfap1b Mfn2 Mfsd12 Mfsd2b Mfsd6 Mgst1 Mgst3 Mid1 Mideas Mier2
Miga1 Minpp1 Mir100hg Mir125b-2 Mir128-2 Mir129-2 Mir18 Mir1932 Mir199b Mir212 Mir5135 Mir574 Mir707 Mir713 Mir760 Mir762 Mir9-2 Mir99ahg Mirlet7i Mis18bp1 Mitf Mix23 Mlh3 Mmadhc Mmgt1
Mmp28 Mns1 Mob2 Mob3a Mocos Mon1b Morc2a Morc4 Mpv17l Mpzl3 Mr1 Mrm1 Mroh5 Mrpl16 Mrpl48 Mrps17 Mrps5 Mrps6 Mrrf Mrtfb Msh2 Msl3l2 Msn Msrb1 Msrb3
Msx3 Mtcp1 Mtif2 Mtmr10 Mtmr11 Mtmr4 Mtmr9 Mtrf1 Mturn Mvp Mxd3 Myadml2 Myb Mybbp1a Mybl2 Mycbpap Myh9 Myl12b Myo16 Myo19 Myo1e Myo5b Myof Myzap N4bp2l1
Naa16 Naaa Naf1 Nans Nap1l3 Napa Napg Nat8f4 Naxe Nbeal2 Nceh1 Nck1 Ndc1 Ndfip1 Ndst2 Ndufa8 Ndufaf1 Ndufb6 Nebl Nek5 Nell1 Nemp2 Nfatc2 Nfatc2ip Nfkb1
Nfkbie Nhej1 Nhlrc3 Ninj1 Nipal2 Nipal3 Nipal4 Nkapl Nkiras2 Nkx3-1 Nkx6-2 Nme4 Nme6 Nmnat2 Nmral1 Nmt2 Nmu Noazfp Noct Nod1 Nod2 Nol10 Nol3 Npas3 Nphp1
Npl Nqo1 Nr1d1 Nr4a1 Tec Nrdc Nrde2 Nrk Nrros Nrtn Nsfl1c Nsun3 Nt5c Ntaq1 Ntf5 Ntmt2 Ntrk1 Ntsr1 Nuak2 Nudcd1 Nudcd3 Nudt13 Nudt14 Nudt5 Nudt9
Nup58 Nup62 Nusap1 Nvl Nxpe3 Oaf Odf2l Ogdhl Ogfod3 Olfml1 Olfml2b Onecut3 Oplah Oprd1 Oprk1 Oprm1 Optn Nrp Or52n4 Orc1 Orc6 Osr2 Otof Otop3 Otud5 Oxct2b
P2rx2 P2ry1 P2ry2 P3h2 P4ha3 Pabpc4l Pacc1 Paf1 Paip1 Paip2 Pak2 Pak3 Pald1 Pamr1 Paox Papln Paqr5 Pard6b Parp11 Parp2 Parp4 Patj Pawr Pax1 Pax3
Pax9 Pbdc1 Pbk Pbx4 Pcca Pcdh15 Pcdha11 Pcdha12 Pcdha3 Pcdha4 Pcdha4b Pcdha5 Pcdha9 Pcdhac1 Pcdhga1 Pcdhga10 Pcdhga2 Pcdhga4 Pcdhga5 Pcdhga6 Pcdhga7 Pcdhgb2 Pcdhgb6 Pcdhgb7 Pcdhgb8
Pced1b Pcgf6 Pcmt1 Pcmtd2 Pcnx2 Pcolce2 Pcp4l1 Pdcl3 Pde1b Pde4b Pde4dip Pde6d Pde7b Pdgfd Pdgfrb Pdik1l Pdk3 Pdk4 Pdlim3 Pdzd11 Pear1 Per1 Per3 Pex11a Pex14
Pex5l Pex6 Pfkp Pgap2 Pgbd5 Pgghg Pgpep1l Pheta1 Phf1 Phf13 Phka1 Phka2 Phldb2 Phldb3 Phox2a Pi4kb Pick1 Pif1 Pigo Pigq Pigw Pih1d1 Pik3ap1 Pik3c3 Pik3r5
Pim1 Pitrm1 Pitx2 Pkhd1l1 Pkp1 Pkp2 Pla2g2c Pla2g4e Pla2g7 Pla2r1 Plaat5 Platr22 Plbd1 Plcd1 Pld6 Plek2 Plekha1 Plekha6 Plekhb2 Plekhg6 Plekhh3 Plin2 Plin5 Plpp7 Plscr3
Ccn3 Pm20d1 Pmaip1 Pnma8a Poc1a Pofut4 Poglut2 Poldip2 Rpa2 Polr1d Polr2d Polr2e Polr2f Polr2i Polr3b Polr3gl Pon3 Pop5 Pop7 Pou4f3 Ppara Ppcs Ppic Ppif Ppm1j
Ppme1 Ppp1r14a Ppp1r16a Ppp1r1b Ppp1r2-ps3 Ppp1r36 Ppp1r3b Ppp1r42 Ppp6r1 Prcc Prdm12 Prelid2 Prep Prickle2 Prim1 Prkab1 Prkcsh Prkra Prmt7 Prob1 Procr Prokr1 Prorp Proser2 Prox1
Prpf18 Prpf3 Prr13 Prr14 Prr15 Prr16 Prrg4 Prrt3 Prrt4 Prss41 Prss50 Prtg Prune2 Prxl2b Psma5 Psmd12 Psmd4 Psmd6 Psme1 Psmg3 Pstpip2 Tep1 Pgf Ptgfr Ptgis Ptgr3
Ptgs2 Ptpn18 Ptpn21 Ptpn3 Lars1 Ptrh2 Pts Pura Pus7 Pvr Pxmp2 Pxmp4 Pycr1 Pyroxd1 Pyroxd2 Qrfprl Rab10os Rab11fip3 Rab1b Rab20 Rab26 Rab27a Rab27b Rab29 Rab32
Rab39b Rab3gap2 Rab42 Rab5c Rab9b Rabggta Rad23a Rad50 Rad51ap1 Rad51ap2 Rad9a Rasgrf1 Rasgrf2 Rasl10a Rasl10b Rasl11b Rbak Rbck1 Rbfa Rbm11 Rbm12b1 Rbm12b2 Rbm3os Rbm46 Rbm48
Rbsn Rcan2 Rdh11 Rdh12 Rem1 Reps2 Rfc3 Rgl3 Rgs4 Rhov Rhpn1 Ribc2 Ric3 Rilpl2 Rims1 Rims4 Rin2 Rint1 Riok1 Ripply2 Rit2 Rmnd5b Rnaseh2b Rnf112 Rnf113a1
Rnf141 Zfp36 Rnf144b Rnf217 Rnf39 Rpe Rpgrip1l Rph3a Rpl22 Rpn2 Rps23rg1 Rps6ka3 Rps6ka5 Rps6kb2 Rps6kc1 Rrp12 Rrp36 Rsad1 Rsl1 Rsph4a Rspo2 Rsu1 Rubcnl Rwdd3 Rxylt1 Ryr1
S100a13 Sack1d Sacm1l Sae1 Samd10 Sbds Sbspon Scaf8 Scand1 Scara3 Scarf1 Scg2 Scgn Scn2b Scn9a Scnn1g Scrn2 Sct Sdc2 Sec11a Sec13 Sec14l2 Sec14l5 Sec24d Sec61a2
Sec61g Selenoo Selenop Sema4d Sema6d Senp1 Senp8 Sephs2 Sepsecs Serpinb9 Serpine1 Sertm1 Wbp4 Sap130 Sf3b6 Sfrp4 Sgcd Sgip1 Sgo2b Sgpp2 Sgta Sh2b3 Sh3bgr Sh3bgrl2 Sh3bgrl3
Sh3bp4 Sh3glb2 Shank3 Shcbp1l Shfl Shisa5 Shisa9 Shisal2a Shisal2b Shoc2 Shroom3 Siah2 Sigmar1 Sike1 Sim2 Simc1 Skap2 Slc16a12 Slc18b1 Slc19a3 Slc1a1 Slc22a5 Slc25a14 Slc25a17 Slc25a20
Slc25a27 Slc29a1 Slc29a3 Slc2a10 Slc2a4 Slc2a5 Slc2a8 Slc33a2 Slc35b1 Slc35d2 Slc35e2 Slc35e3 Nat2 Sat2 Slc38a7 Slc39a6 Slc41a1 Slc41a2 Slc46a3 Slc47a2 Slc52a2 Slc5a3 Slc60a2-ps2 Slc66a3 Slc67a2
Slc6a20a Slc6a7 Slc7a4 Slc7a8 Slc9a2 Slc9b2 Slco4c1 Slfn9 Slitrk2 Slitrk3 Slitrk6 Smad9 Smarca2 Smim10l2a Smim11 Smim18 Smim7 Smkr1-ps Smug1 Smyd3 Snai1 Snai3 Snap47 Snapc2 Snapin
Sned1 Snhg10 Snhg4 Snora78 Snord104 Snord58b Snrnp200 Snrnp27 Snrnp35 Snrpd2 Snta1 Sntb2 Sntg1 Sntg2 Snx15 Snx19 Snx2 Snx22 Snx32 Snx9 Acat2 Sox2ot Sox7 Spag1 Spag16
Spag8 Spart Spata17 Spata18 Spata6 Spata6l Spata7 Spc24 Spdya Specc1 Sphkap Sppl2a Sprn Sprtn Spry4 Spryd4 Sptlc2 Srfbp1 Srgap3 Srprb Srxn1 Ssh1 Ssh2 Ssh3 Ssr2
Ssr3 Sst St14 St3gal6 St6galnac3 Stac Stard4 Stard5 Stat2 Stc2 Steep1 Stk26 Stk33 Stk39 Stk4 Stmn4 Stn1 Stoml2 Stx11 Stx1a Stxbp5l Sugp2 Surf1 Surf2 Surf6
Sv2a Syn1 Syndig1l Synj1 Synpo2 Sypl1 Syt10 Syt14 Tab1 Tac1 Taco1 Tafa1 Tafa4 Tbc1d13 Tbc1d8b Tbcb Tbce Tbl1x Tbl2 Tbl3 Tbx20 Tc2n Tcea3 Tceal5 Tcim
Tcn2 Tcp1 Tcta Tctn3 Tdrkh Tent5b Tert Tex26 Tfb1m Tfcp2l1 Tgfbi Tgfbrap1 Tgif1 Tgm2 Tgoln1 Thbs1 Thbs2 Thoc6 Thtpa Tial1 Tifa Tigar Timm17b Timm29 Tjp1
Tlcd4 Tle2 Tll1 Tll2 Tlr2 Tlr4 Tma16 Tmbim4 Tmed1 Tmed4 Tmem116 Tmem119 Tmem120a Tmem129 Tmem131 Tmem132d Tmem14a Tmem158 Tmem161a Tmem170b Tmem177 Tmem204 Tmem220 Tmem221 Tmem41a
Tmem43 Tmem50a Tmem53 Tmem59l Tmem62 Tmem63c Tmem69 Tmem74 Tmsb15b2 Tmub1 Tnfaip2 Tnfaip6 Tnfrsf21 Tnfrsf22 Tnfrsf23 Tnfsf9 Tnk2 Tnpo3 Tnrc6b Tns3 Toe1 Tom1l1 Tom1l2 Tomm6 Tomt
Top2a Top2b Tor1b Tpcn1 Tpcn2 Tpd52l2 Tradd Trappc3 Trdmt1 Trex1 Trf Trib1 Trib3 Tril Trim14 Trim25 Trim28 Trim56 Trim9 Trip4 Trmt10a Trmt10b Trmt2b Trmt5 Trnp1
Trp53bp1 Trp53i13 Trpa1 Trpm3 Trps1 Tsc1 Tsn Tspan14 Tspan15 Tspan2 Tspan31 Ttc1 Ttc38 Ttc39b Ttf1 Ttf2 Ttll3 Tuba8 Tubb2a Tubb6 Tube1 Txlnb Txnrd2 Uap1l1 Uba6
Ube2g2 Ube2u Ube3d Ubr2 Ubxn8 Uckl1 Ucp1 Ucp2 Ufsp1 Ufsp2 Uggt2 Unc80 Uprt Uqcc1 Uqcrfs1 Urod Usp10 Usp28 Usp53 Ust Utp15 Vac14 Vat1 Vat1l Vcf2
Vdr Vezt Vgll2 Vma22 Vps13a Vps25 Vps37c Vps51 Vrk3 Vstm2a Vta1 Vwa1 Wac Wasf2 Wdr17 Wdr31 Wdr46 Wif1 Wnt11 Wnt3 Wrap73 Wwc1 Xbp1 Xpo1 Ydjc
Yju2 Yju2b Ypel3 Ythdc1 Ythdc2 Ywhaq Zbtb14 Zbtb17 Zc3h12a Zc3h12c Zc3h8 Zcchc24 Zdhhc1 Zdhhc21 Zdhhc7 Zfand6 Zfp108 Zfp109 Zfp110 Zfp13 Zfp169 Zfp184 Zfp229 Zfp239 Zfp248
Zfp28 Zfp286 Zfp318 Zfp322a Zfp354a Zfp385a Zfp385b Zfp389 Zfp408 Zfp410 Zfp414 Zfp429 Zfp442 Zfp446 Zfp454 Zfp456 Zfp457 Zfp458 Zfp459 Zfp473 Zfp488 Zfp53 Zfp563 Zfp605 Zfp607a
Zfp612 Zfp619 Zfp641 Zfp658 Zfp661 Zfp709 Zfp729a Zfp738 Zfp760 Zfp764l1 Zfp770 Zfp773 Zfp780b Zfp783 Zfp799 Zfp810 Zfp82 Zfp820 Zfp85 Zfp850 Zfp872 Zfp873 Zfp92 Zfp93 Zfp933
Zfp935 Zfp938 Zfp946 Zfp948 Zfp953 Zfp983 Zfr Zfr2 Zfyve1 Zfyve28 Zic3 Zim1 Zkscan16 Zkscan17 Zkscan6 Zmat4 Zmynd15 Zpbp Zranb2 Zscan26 Zswim9 Zyg11a
